Argatroban Action Pathway
Rattus norvegicus, SMPDB, Enrichment Map gene sets

Identifier: SMP0000276
Note: members projected from human orthologs

Genes (18):
Klkb1, F8, F7, F9, F3, Vkorc1, Fgg, F13b, Plg, Plat, Ggcx, Col1a1, F2, F13a1, Fga, Fgb, F10, F12
